# PMC3263853-262080.f1.pdf-17-ZNF155 ZNF155

Organism: Homo sapiens
Source: Enrichr library Rummagene transcription factors
Set type: gene sets mined from supplementary tables of open-access papers
Resource: https://rummagene.com/

Genes (22):
- MBP (myelin basic protein)
- SLC17A2 (solute carrier family 17 member 2)
- TARBP1 (tRNA guanosine 2 -O-methyltransferase TARBP1)
- CLEC4E (C-type lectin domain family 4 member E)
- BEST1 (bestrophin 1)
- SERPINA1 (serpin family A member 1)
- IL1RAPL1 (interleukin 1 receptor accessory protein like 1)
- CHST12 (carbohydrate sulfotransferase 12)
- VIT (vitrin)
- AQP9 (aquaporin 9)
- ATP7A (ATPase copper transporting alpha)
- RAG2 (recombination activating 2)
- SNX5 (sorting nexin 5)
- RIN3 (Ras and Rab interactor 3)
- IL4 (interleukin 4)
- GARNL3 (GTPase activating Rap/RanGAP domain like 3)
- CSRP3 (cysteine and glycine rich protein 3)
- LMO2 (LIM domain only 2)
- SORCS2 (sortilin related VPS10 domain containing receptor 2)
- FBXO17 (F-box protein 17)
- PTPN12 (protein tyrosine phosphatase non-receptor type 12)
- PTPRS (protein tyrosine phosphatase receptor type S)

Study: PMC3263853
